GO term: regulation of response to osmotic stress
Species: Arabidopsis thaliana
Database: Gene Ontology annotations
Description: Any process that modulates the rate or extent of the response to osmotic stress.
Identifier: GO:0047484
Parent terms: is a regulation of response to stress
Regulates: regulates response to osmotic stress
Child terms with annotated genes: regulation of cellular response to osmotic stress (4); regulation of response to salt stress (50)
Aspect: biological process
Evidence codes: IMP mutant phenotype

Genes annotated directly (14):
- RHA2B (RING-H2 finger protein 2B): involved in, IMP PMID:21478367
- STT3A (staurosporin and temperature sensitive 3-like A): involved in, IMP PMID:12972670
- ERA1 (Prenyltransferase family protein): involved in, IMP PMID:26147561
- LUH (LEUNIG-like protein): involved in, IMP PMID:24564815
- AT1G29060 (Target SNARE coiled-coil domain protein): acts upstream of or within, IMP PMID:25689889
- SLK1 (SEUSS-like 1): involved in, IMP PMID:24564815
- SLK2 (SEUSS-like 2): involved in, IMP PMID:24564815
- WRKY70 (WRKY DNA-binding protein 70): involved in, IMP PMID:23815736
- WRKY54 (WRKY DNA-binding protein 54): involved in, IMP PMID:23815736
- LSU2 (response to low sulfur 2): involved in, IMP PMID:23517122
- ASG2 (transducin family protein / WD-40 repeat family protein): involved in, IMP PMID:26147561
- SPCH (basic helix-loop-helix (bHLH) DNA-binding superfamily protein): involved in, IMP PMID:25381317
- AT3G56580 (RING/U-box superfamily protein): involved in, IMP PMID:23415322
- RHA2A (RING-H2 finger A2A): acts upstream of or within, IMP PMID:19286935

Further genes annotated to more specific terms (44):
- AT5G65920 (ARM repeat superfamily protein)
- FHY1
- EMF1 (embryonic flower 1 (EMF1))
- C2 (Calcium-dependent lipid-binding (CaLB domain) family protein)
- AT5G08520 (Duplicated homeodomain-like superfamily protein)
- WRKY8 (WRKY DNA-binding protein 8)
- HD1 (histone deacetylase 1)
- MYB20 (myb domain protein 20)
- SK 11 (shaggy-related kinase 11)
- ULT1 (Developmental regulator, ULTRAPETALA)
- AtHB23 (homeobox protein 23)
- MEE27 (Transcription factor jumonji (jmj) family protein / zinc finger (C5HC2 type) family protein)
- AT5G06210 (RNA binding (RRM/RBD/RNP motifs) family protein)
- BZIP24 (basic leucine zipper 24)
- PSRP2 (RNA-binding (RRM/RBD/RNP motifs) family protein)
- AT4G35987 (S-adenosyl-L-methionine-dependent methyltransferases superfamily protein)
- AT1G30580 (GTP binding protein)
- UBP16 (ubiquitin-specific protease 16)
- BPC2 (basic pentacysteine 2)
- AT3G49810 (ARM repeat superfamily protein)
- ATL63 (TOXICOS EN LEVADURA 63)
- AT1G78310 (VQ motif-containing protein)
- KEA1 (K+ efflux antiporter 1)
- MYB88 (myb domain protein 88)
- KEA2 (K+ efflux antiporter 2)
- RAS1 (RESPONSE TO ABA AND SALT 1)
- MYB22 (myb domain protein 22)
- BPC1 (basic pentacysteine1)
- AT3G44160 (Outer membrane OMP85 family protein)
- MYB100 (myb domain protein 100)
- AT3G04970 (DHHC-type zinc finger family protein)
- KEA3 (K+ efflux antiporter 3)
- PHL1 (Homeodomain-like superfamily protein)
- FLP (Duplicated homeodomain-like superfamily protein)
- TIL (temperature-induced lipocalin)
- MYB73 (myb domain protein 73)
- DAL1 (E3 Ubiquitin ligase family protein)
- AT1G56060 (cysteine-rich/transmembrane domain protein B)
- YY1 (zinc finger (C2H2 type) family protein)
- AT5G21100 (Plant L-ascorbate oxidase)
- SLT1 (HSP20-like chaperones superfamily protein)
- AT4G14300 (RNA-binding (RRM/RBD/RNP motifs) family protein)
- MYB68 (myb domain protein 68)
- AT4G33730 (CAP (Cysteine-rich secretory proteins, Antigen 5, and Pathogenesis-related 1 protein) superfamily protein)
